Organism: Homo sapiens
Source: ChEA3 tissue library, heart
Content: genes co-expressed with the factor in samples of this tissue

Co-expressed genes (300):
POU3F2, SP8, HS3ST4, SKOR2, NOVA2, ZFHX3, STUM, HOXC12, ZIC5, POU3F3, DCD, PNLIP, TYRO3P, BMP10, CELA3A, AMY2A, GSG1L, RP11-17E4.1, CSH2, TMPPE, TSPAN7, AC124312.1, CIMAP1A, CSH1, PNLIPRP2,
SOX1, HIPK1, PSMA6P1, POTEI, SEZ6, PRSS1, CCND2, CPA1, URB2, RAD54L2, ZSCAN25, PRPF8, CEBPA, POTEF, BANF1P1, FEZF2, NUP214, RP11-49K24.9, AC010970.2, ETV3, EXOSC6, GULOP, MTOR, SP1, ERLN,
CRKL, SYNRG, FOXF2, MARS2, ATP9A, TSPYL1, ZBTB39, LARP1, FBXO21, SNRNP200, HMGCS2, RP11-624D20.1, KLF2P1, BRD7P4, GRHL2, AACSP1, AGO1, TET3, UGT3A1, MEX3D, CELA2A, HPX, GATAD2B, ZNF8-ERVK3-1, FOLR1,
RP11-63K6.1, NPAS3, TBX4, VIL1, ISL1, AC104651.2, ZNF689, ZNF460, RP11-748H22.1, LRP2, CLPS, GPR50, ATP6V0A2, FZD5, NRP2, PRSS3P2, MYO5B, NAT10, AC008264.4, RP11-574F21.3, BTF3L4, LRRN1, HTT, SPRING1, FAM89A,
LYPD6, POGK, CREB3L2, BRPF3, ADAMTS18, EPPK1, CDK4, DNAJC16, SLC38A1, RP11-89K10.2, IGF1R, HEATR6, TBL1Y, NKX3-1, KRT18, ZNF236, CDYL, AJUBA, DUSP16, TMED8, CSNK2A2, NUCLEOLINP1, GPR179, HS3ST3B1, CYP2T1P,
RAN, ZSWIM6, RP11-501C14.7, DDX43P1, LSM12P1, ODC1, GPM6A, PGAM1P11, TTR, ENO1P2, NOL4, ISX, NOS1AP, ZFHX2, RP11-8P13.1, WFDC2, EP400, FAM120C, CGN, OTX1, SYS1, RRM2, CASP2, SHMT2, PTCHD1,
CSRNP2, TCF7L2, ATXN7L3B, GCN1, BNIP3P27, RP11-8H2.1, TGFBRAP1, GLI3, CTNND1, INSM1, EIF4EBP2, SLC16A9, MED13L, KLF3P1, SLC7A1, UBIAD1, DCLRE1B, FOXB2, PDCD11, RBM12, DCDC2B, SGPL1, SLC6A2, SAMD13, APOB,
SENP1, USP42, HIC2, SLC2A3, AARS1, RUNX1T1, GPR19, ZFYVE26, WWC1, SDC4, RPS3AP34, MED1, CTC-421K24.1, PGLYRP4, PRIM1, PRDM1, NPAS4, BRAP, WEE1, H1-4, RP11-792A8.3, NOP9, KLF4P1, AGKP1, RNF34,
DCAF1, RSL24D1P8, RP11-430C7.2, EDARADD, NKX2-3, RPL7L1P3, BTBD9, GLI2, PLAGL2, PSPC1, SYT10, LCMT2, RPRD2, KPNA6, CYFIP1, DRC2, PLIN2, H2AC16, VANGL1, ODCP, TAC3, GPX2, RBP4, CTA-276O3.4, JTBP1,
HNF4A, RP11-129B9.1, RBSN, RAD51AP1, H2AZ1, ACTL8, SLC5A12, CBLN2, RP11-539G18.1, ARHGAP19-SLIT1, PABPC1P1, BRI3BPP1, SRSF3, STK35, GSTA2, SLC25A6P3, UMPS, AFF2, PHB1P19, RPL15, SKA1, UPK3A, GP2, RP11-487I5.4, RP11-115P21.1,
FSHR, MARS1, RP11-533K9.3, CELF1, ZBED4, NEO1, ZNF75BP, CLPB, AMBRA1, NOL9, RFC5, RFT1, TIMM10B, POLE, BPIFA1, CIT, RPS3AP43, LRRC1, SLC44A4, ZNF280B, RP11-345I18.4, NEMP1, SOCS7, NUP155, HUWE1,
RIMS2, PATZ1, DUSP6, CTC-359D24.3, CYB5R2, CAMSAP1, TP53RK, FBXL14, TBCAP2, ENPP7P5, ITLN2, ZNF746, H1-2, ENPP7, LRIG3, RFWD3, CDY4P, RP1-168P16.3, SPTAN1, AC009014.3, RUBCNL, GID8, CMTM4, PCDH7, CTA-331F8.1

Transcription factor: ONECUT2 (one cut homeobox 2)
